Gene list: KEGG_MEDICUS_REFERENCE_CLASICAL_CADHERIN_TO_HIPPO_SIGNALING_PATHWAY
Species: Homo sapiens
Database: MSigDB 2026.2.Hs, KEGG MEDICUS pathways
Description: Pathway Definition from KEGG: CDH == CDH -> CTNNB -> CTNNA -> (WWC1+NF2) -> ((MST1/2+SAV1)+(LATS1/2+MOB)) -| (YAP/TAZ+TEAD). Clasical cadherin to Hippo signaling pathway. Pathway ID: N02000. Pathway type: Reference. Pathway class: nt06549 Cadherin signaling.
Exact source: N02000

Members (42):
- CDH1 (cadherin 1)
- CDH10 (cadherin 10)
- CDH11 (cadherin 11)
- CDH12 (cadherin 12)
- CDH13 (cadherin 13)
- CDH15 (cadherin 15)
- CDH16 (cadherin 16)
- CDH17 (cadherin 17)
- CDH18 (cadherin 18)
- CDH19 (cadherin 19)
- CDH2 (cadherin 2)
- CDH20 (cadherin 20)
- CDH22 (cadherin 22)
- CDH23 (cadherin related 23)
- CDH24 (cadherin 24)
- CDH26 (cadherin 26)
- CDH3 (cadherin 3)
- CDH4 (cadherin 4)
- CDH5 (cadherin 5)
- CDH6 (cadherin 6)
- CDH7 (cadherin 7)
- CDH8 (cadherin 8)
- CDH9 (cadherin 9)
- CTNNA1 (catenin alpha 1)
- CTNNA2 (catenin alpha 2)
- CTNNA3 (catenin alpha 3)
- CTNNB1 (catenin beta 1)
- LATS1 (large tumor suppressor kinase 1)
- LATS2 (large tumor suppressor kinase 2)
- MOB1A (MOB kinase activator 1A)
- MOB1B (MOB kinase activator 1B)
- NF2 (NF2, moesin-ezrin-radixin like (MERLIN) tumor suppressor)
- SAV1 (salvador family WW domain containing protein 1)
- STK3 (serine/threonine kinase 3)
- STK4 (serine/threonine kinase 4)
- TEAD1 (TEA domain transcription factor 1)
- TEAD2 (TEA domain transcription factor 2)
- TEAD3 (TEA domain transcription factor 3)
- TEAD4 (TEA domain transcription factor 4)
- WWC1 (WW and C2 domain containing 1)
- WWTR1 (WW domain containing transcription regulator 1)
- YAP1 (Yes1 associated transcriptional regulator)
